Organism: Homo sapiens
Source: Enrichr library PFOCR Pathways 2023
Set type: genes read from a pathway figure of a published paper
Resource: https://pfocr.wikipathways.org/

Genes (9):
LYN FOS CD79B MYD88 BTK SYK IK MALT1 BCR

Gene list: PMC5382109 F6
Study: PMC5382109
